actin filament-based process
Bos taurus, Gene Ontology annotations

Any cellular process that depends upon or alters the actin cytoskeleton, that part of the cytoskeleton comprising actin filaments and their associated proteins.

Identifier: GO:0030029
Parent terms: is a cellular process
Child terms with annotated genes: actin cytoskeleton organization (337); actin filament-based movement (34); actin filament severing (13)
Aspect: biological process
Further genes annotated only to more specific terms: 358
Evidence codes: IEA electronic annotation

Genes annotated directly: involved in, IEA (5):
WIPF1 PARVA SELE PARVB MYH9
